abnormal optic vesicle
Xenopus laevis, Xenbase phenotype annotations

Abnormality of optic vesicle.

Identifier: XPO:0100459
Synonyms: abnormality of optic vesicle

Genes whose perturbation gives this phenotype (2):
- rmnd5a.L (required for meiotic nuclear division 5 homolog A L homeolog): morpholino injection PMID:35543155
- rmnd5a.S (required for meiotic nuclear division 5 homolog A S homeolog): morpholino injection PMID:35543155
